Organism: Homo sapiens
Source: Rat Genome Database disease ontology annotations
Evidence codes: IAGP association of genotype and phenotype

Genes annotated directly (1):
- TRRAP (transformation/transcription domain associated protein): IAGP from ClinVar; IAGP from OMIM; IAGP from ClinVar PMID:17576681; 3 more

Disease: Developmental Delay with or without Dysmorphic Facies and Autism
A complex neurodevelopmental disorder apparent from infancy or early childhood and associated with variably impaired intellectual development. Genetic analysis has suggested that the phenotype can be broadly categorized into 2 main groups, with severity being the main difference.
Identifier: DOID:9009182
Synonyms: DEDDFA; TRRAP-RELATED NEURODEVELOPMENTAL DISORDER
Parent terms: is a Developmental Disabilities
